Organism: Homo sapiens
Source: miEAA, NPInter mature

microRNAs (2):
- hsa-miR-18b-5p
- hsa-miR-221-3p

microRNA set: HBXIP
